Organism: Mus musculus
Source: miEAA, GO Annotations indirect mature

microRNAs (26):
- mmu-miR-221-3p
- mmu-miR-882
- mmu-miR-124-3p
- mmu-miR-452-5p
- mmu-miR-34b-5p
- mmu-miR-193b-3p
- mmu-miR-149-5p
- mmu-miR-185-5p
- mmu-miR-30e-5p
- mmu-miR-381-3p
- mmu-miR-3473a
- mmu-miR-1a-3p
- mmu-miR-181a-5p
- mmu-miR-30d-5p
- mmu-miR-1192
- mmu-let-7d-5p
- mmu-miR-222-3p
- mmu-miR-3065-5p
- mmu-miR-340-5p
- mmu-miR-30a-5p
- mmu-miR-495-3p
- mmu-miR-206-3p
- mmu-miR-297a-5p
- mmu-miR-5101
- mmu-miR-26a-5p
- mmu-miR-204-5p

microRNA set: positive regulation of long-term neuronal synaptic plasticity (GO:0048170)
